CDX4 (Homo sapiens): relations recorded in MSigDB transcription factor motif sets

CDX4 has its expression controlled by ATF1; ATF2; ATF3; CREB1; FOXO4; JUN; LEF1 [PMID 16309666]; NKX2-1; PAX4; POU2F1; RFX1; TCF3.